Organism: Canis lupus familiaris
Source: Gene Ontology annotations
Aspect: biological process
Evidence codes: IBA biological aspect of ancestor; IEA electronic annotation

Genes annotated directly (1):
- TNP1 (transition protein 1): involved in, IBA; IEA

GO term: spermatid nucleus elongation
The change in shape of the spermatid nucleus from a spherical structure to an elongated organelle, during the latter part of spermatid differentiation.
Identifier: GO:0007290
Synonyms: spermatid nuclear elongation
Parent terms: is a nucleus organization; part of spermatid nucleus differentiation
